# Endothelial Cell Pancreas Human

Organism: Homo sapiens
Source: Enrichr library CellMarker 2024
Set type: marker genes of a cell type
Resource: http://bio-bigdata.hrbmu.edu.cn/CellMarker/

Genes (10):
CD36, CDH5, CLDN5, ENG, FLT1, KDR, PECAM1, PLVAP, SLCO2A1, VWF
